Organism: Homo sapiens
Source: Harmonizome dataset Pathway Commons Protein-Protein Interactions
Set type: interacting protein
Association: protein-protein associations from low-throughput or high-throughput protein-protein interaction data
Measurement: association by data aggregation

Genes (18):
UBXN7 AARS1 CIAO1 SRP14 ARMC9 CXCL12 WDR4 CALU DHPS FUBP3 PFDN1 CXCL10 CXCL11 CD44 SRP9 UBC P3H1 ELAVL1

Set: DPP8
dipeptidyl-peptidase 8. This gene encodes a member of the peptidase S9B family, a small family of dipeptidyl peptidases that are able to cleave peptide substrates at a prolyl bond. The encoded protein shares similarity with dipeptidyl peptidase IV in that it is ubiquitously expressed, and hydrolyzes the same substrates. These similarities suggest that, like dipeptidyl peptidase IV, this protein may play a role in T-cell activation and immune function. Alternatively spliced transcript variants encoding different isoforms have been described. [provided by RefSeq, Jul 2008] (NCBI Entrez Gene Database, 54878)
Link: http://www.ncbi.nlm.nih.gov/gene/54878
